# MBD2 (methyl-CpG binding domain protein 2)

Organism: Homo sapiens
Source: ChEA3 tissue library, cervix
Content: genes co-expressed with the factor in samples of this tissue

Co-expressed genes (300):
SMIM15 UGP2 SH3GLB1 NPM1P40 TMSB10 CDC73 RPS6 BTG3 TC2N RB1 PHACTR2 ERP44 SRPK2 ACBD3 CRYZ AP3B1 KIF2A CAST PLS3 ACADM EFCAB14 TRIM60P18 SUMO2 DPY30 LRRC40
PLS1 TIPRL UBE2V1 AC005255.3 RAB1A RPL7 HERC3 CTNNAL1 RBBP8 SLC25A43 RTCA CD24 NCK1 RPS25 SERPINI1 TPM3 IFT74 PPP1CB STK26 USP12 MMD PDK3 NDUFB1P2 MZT1 C8orf44-SGK3
POLR3F VDAC1 PTMA EEF1A1P16 AMZ2 GMCL1 PTER CAPZA1 POTEKP SEC24B UAP1 RIDA UBE2R2 LSM12 AL022067.1 CFHR3 SGO2 CXADRP3 MYCBP DCK OSTC REEP3 SEPTIN7 PRELID3B DYNLT3
ATG5 MIER1 CCT8 LGALSL SLBP HIGD1A RPF1 STK17A SNX4 MANEA LACTB2 AP3S1 FBXO28 TGFBR1 PDCD10 TSPAN13 SNRNP27 VBP1 KIFAP3 G3BP2 ANXA1 COPS8 LNPK SLK TOPORS
GTF2F2 C4orf46 GGPS1 LYPD6 GPATCH11 RAB11A RALB NRAS MAP2K4 B3GNT2 ING2 CREBL2 BTBD10 SRI CCDC126 PPP1R12A IER3IP1 ADK ARL6 MRPL44 MCC SSX2IP MME PEX3 ABI1
GNG12 CAAP1 GDI2 HOOK1 ACTR2 PPA2 CPNE3 TIMMDC1 BCAP29 AC069063.1 SRP9 NDUFA12 SQOR GPN3 UPF2 AL109923.1 JAK1 HIF1A RP11-57A24.2 SUCLA2 KLHL5 RELL1 INSIG2 METAP2 LRRC42
CCSAP LYPLA1 CPOX RALGPS2 SERPINB5 VPS4B HMOX2 P4HA1 ZNF658 ARCN1 TRIQK SMAD4 ARPP19 RBM18 CD2AP CHMP5 MRPL39 MNAT1 TMCO1 MKKS DERA MSANTD3 SSX2 KYAT3 PITPNB
CAP1 HEBP2 CHMP2B KPNA3 CENPQ DEK DHX29 PTPN12 ANAPC13 UBE2K ERO1A RBBP9 MICU2 SIX1 RPL12P38 BBS12 PI4K2B KIF5B VPS26A MREG RAB22A PRKACB MRPL47 IL1RAP SERTAD4
METAP1 MIS18A RP11-555K2.1 CUL2 LYSMD3 TMA16 PIK3CB PTP4A2 TAB2 POLR1F BPGM PIGK PASD1 VTA1 AC090094.1 RAB18 PCNP CTSV SRP54 TRMT10A AK4 TMEM14A CYCS SMIM30 RAB27B
GNAQ RRAS2 PTBP3 STAU1 ARFIP1 REPS1 CDC42 C18orf54 RAP1GDS1 KRCC1 TXNL1 DAXX YES1 FDX1 POLR2K VGLL3 SSX2B MOB1A COPS4 UBE2N NUDT12 GPR50 B3GNT5 SMC2 USP1
RNF14 TOMM22 CEP20 RPL17 ZNF443 ARPC2 RHEB RIPK2 CNOT8 UBE2G1 NDFIP2 CCDC68 PCNA SH3RF1 C3orf38 MTMR6 SPDL1 DCPH1 PTPN1 EPS15 ENOPH1 WDFY1 DCUN1D1 PLAA RPL27
AC068533.7 ARHGEF35 TEX19 CSNK1G3 AP1AR BMP2K MEAF6 EIF4E2 GGCT HIBADH SDR16C5 NRIP3 SNRPB2 MTFR2 SKA3 ACTR3 POLR1D SUMO2P1 ACBD5 RP11-886H22.1 HLA-Z DNAJA2 LZIC SELENOT SNRPG
